Transcription factor: PRDM10 (PR/SET domain 10)
Species: Homo sapiens
Database: ChEA3 tissue library, endocrine glands
Content: genes co-expressed with the factor in samples of this tissue

Co-expressed genes (300):
ZFP91, ZBTB26, DESI2, NSMAF, G3BP1, XRN2, DHX15, MED1, ZBTB38, AHCTF1, WAPL, SOCS6, NIPA1, FOXO3B, BICD2, FAM120A, MTMR1, MCMBP, EIF4G2, POLR2B, STT3B, PICALM, NUP98, URB2, SMC3,
TAF4, TPR, ANKRD50, QSER1, DYNC1H1, SRPK1, GPR75, HDLBP, IPO7, DDX21, ENTPD7, SP1, PPP4R1, EXOC8, ATP11B, BPNT2, RFX7, OTUD4, DHX9, PDCD6IP, PRKDC, C15orf62, RP5-862P8.2, KTN1, GPR135,
FASTKD2, CUL4B, MAP3K7, IPO11, TRAPPC10, USP32, ZBED4, SLCO4A1, ADAM9, USP24, AIDA, PRKD3, FLNA, POLA1, SLK, TCF20, DIDO1, SLAIN2, PLEKHA8, CDC42BPA, PPP3R1, DIS3, SERBP1, WWC2, HEATR1,
FAM199X, ANKRD27, CUL2, CH507-9B2.5, SPCS3, EIF3A, FAF2, ANKRD28, ZBTB6, FAR1, PRKCI, CLTC, SLC38A1, POGK, XRCC5, MAPKAP1, PAPOLA, PTBP3, DDX3X, LRCH1, POLR2M, ANAPC1, ARCN1, ANKRD33B, VPS35,
TRIP12, GTF3C4, EFR3A, TOPBP1, ZNF41, INCENP, CTDP1, RBM12, RAD21, USP7, CEMIP2, KPNB1, TIGD2, FAM168B, NCKAP1, WDFY1, EIF2A, PIGK, TENT4A, REST, MPP3, POLR3G, MTFR1, SHLD2, LSM14B,
TRIO, CTNNA1, SPAG1, AP1G1, SACS, EPHA2, MAP3K4, SRSF1, NCAPD3, TAB2, UBTD2, TAF5L, MTMR2, MTRR, LYSMD3, NUP188, RBFOX2, PTPN11, AZIN1, CLIC4, GEMIN5, RP11-603B24.2, XPO1, XPO4, MAK16,
RFK, PALS1, MYO1E, HNRNPK, RAD23B, CSGALNACT2, RNF169, ZBTB18, LUZP1, GPD2, RACGAP1, RP3-468K18.6, SHOC2, SMG5, MPZL1, PKM, IARS1, CNOT1, SMAD3, RRAS2, CORO1C, DSTNP1, TRAM1, KPNA3, PRKAA1,
LAMC1, SMIM13, AGPS, NRAS, NCAPD2, BCLAF1, SLC9A6, TOX2, AAGAB, CYFIP1, NSUN2, EPRS1, TXLNG, HNRNPL, JPT2, GCN1, ENO1, CTAGE7P, EFL1, FHIP2A, TMEM185B, EEA1, ANKRD17, CDC73, COPA,
DCAF1, RP11-187C18.3, SCYL2, DCAF13P3, ASCC3, MYO1B, CHIC1, CAMSAP1, SART3, SACK1D, FIGNL1, PTBP1, TRIM37, CAMSAP2, ZFR, AC090094.1, EIF3B, AC108463.2, ATE1, USP1, FLII, SLC49A4, VARS1, FJX1, IQGAP1,
RP11-529K1.3, ZNF598, SKIC3, AP2B1, MAPRE1, C12orf75, INO80, USP10, PPP1R15B, HNRNPU, AGFG1, GMEB2, PLEC, MATR3, SEC23IP, SEC16A, PABPC4L, HDGF, PALM2AKAP2, NDC1, VCL, PDS5A, NOLC1, ARHGAP32, BUD13,
ATXN1L, IPO5, TMPPE, GPR180, TNPO1, MID1, SYNJ1, FGF2, DNMT3B, ZNF689, PIK3R4, CPSF6, RP11-177C12.1, VEZF1, VAMP7, MARCHF7, NOP9, HNRNPR, SCRN1, POLG, TP53TG5, HS3ST3A1, RAB10, TASOR2, BNC1,
ERBIN, PANX1, DDX20, FAM81A, AL109923.1, DDX18, CSE1L, PRRG1, CHML, SENP1, RAVER2, ZNF281, FZD6, ACTR2, PLK2, SNPH, RP11-958N24.1, OXSR1, NFXL1, BRWD3, MTOR, ZNF800, GNA13, PTK2, SLC38A2
